Organism: Homo sapiens
Source: Enrichr library Orphanet Augmented 2021
Set type: genes associated with a disease
Resource: http://www.orphadata.org/

Genes (101):
ANKRD52, AP2A1, AP3D1, ARHGAP33, ARHGDIA, ATN1, ATP13A1, ATXN2L, BAG6, BTBD2, CC2D1A, CEP131, CHERP, CIC, CIZ1, CLASRP, CLPTM1, CNOT3, CPSF1, DCAF15, DCTN1, DVL3, EDC4, EEF2, FBRSL1,
FOXP4, GIT1, GSK3A, HCFC1, HGS, HNRNPUL1, HSF1, INPP5E, INTS1, KHSRP, KLC2, MAZ, MEN1, MINK1, MLLT1, MTA1, NACC1, NDOR1, NELFB, PCNX3, PELP1, PIP5K1C, POLR2A, POLRMT, POM121,
PPP2R5D, PRCC, PRKCSH, PRR12, PRRC2A, PRRC2B, PTOV1, PTPN23, RABL6, RAI1, RAVER1, REXO1, RNF40, SAMD1, SAMD4B, SART1, SCAF1, SCRIB, SETD1A, SF1, SF3A2, SF3B2, SGTA, SH3GL1, SMPD4,
SNAPC4, SNRNP70, SRRT, STRN4, SUPT5H, SUPT6H, SYMPK, TAF6, TBC1D10B, TMEM201, TMEM94, U2AF2, UBA1, UBALD1, UBAP2L, UBQLN4, VARS1, WIZ, ZC3H18, ZDHHC8, ZMIZ2, ZNF598, ZNF628, ZNF768, ZNF777,
ZNF865

Set: Adult-onset cervical dystonia, DYT23 type ORPHA:420492
